Compound: Atrovent
Species: Homo sapiens
Database: DSigDB
Evidence: approved drug, PubChem bioassay activity

Targets (7):
- ABCB1 (ATP binding cassette subfamily B member 1)
- CHRM1 (cholinergic receptor muscarinic 1): Ki 0.000433 uM; IC50 0.00265 uM
- CHRM2 (cholinergic receptor muscarinic 2): Ki 0.000413 uM; Ki 0.00048 uM; IC50 0.00224 uM
- CHRM3 (cholinergic receptor muscarinic 3): Ki 0.00019 uM; Ki 0.000213 uM; Ki 0.00029 uM; IC50 0.00207 uM
- CHRM4 (cholinergic receptor muscarinic 4): Ki 0.000382 uM
- CHRM5 (cholinergic receptor muscarinic 5): Ki 0.00104 uM
- KCNQ1 (potassium voltage-gated channel subfamily Q member 1)
